Organism: Mus musculus
Source: miEAA, GO Annotations indirect mature

microRNAs (1):
- mmu-miR-503-5p

microRNA set: follicle-stimulating hormone receptor activity (GO:0004963)
